PRKCB (protein kinase C beta)
Homo sapiens, KEA3, GTEx.coexp library

Content: genes co-expressed with the kinase across GTEx samples

Co-expressed genes (300):
ABI2, ACTR3B, ADGRB2, ADORA2A, AGAP2, AJAP1, AK5, AKAP5, ANKRD34B, ANKRD34C-AS1, ANKS1B, ANO3, AP1S1, ARF3, ARHGEF9, ARNT2, ARPP19, ARPP21, ASPNAT, ASTN1, ATL1, ATP2B1, ATP2B1-AS1, ATP6V1H, BAIAP2-DT,
BRINP1, BRSK1, BTBD9, C11orf87, C1QTNF4, C2CD2L, C2orf80, C4orf50, CA11, CACNA1E, CACNG3, CALM3, CAMK1D, CAMK1G, CAMKK1, CAMKV, CASKIN1, CCM2, CDH8, CDH9, CDK5, CDK5R1, CDK5R2, CELF2-DT, CELF5,
CFAP20DC-AS1, CGREF1, CHN1, CHRM1, CHRM4, CHRNB2, CIT, CLVS1, CNNM1, CPLX1, CRACDL, CSMD1, CSRNP3, CTNNA2, CTXN1, CXXC4-AS1, CYFIP2, CYP46A1, CYRIA, DACH2, DCTN1-AS1, DCX, DGKB, DLG2, DLG4,
DLGAP2, DLGAP3, DLX6, DMTN, DPF1, DRD1, EFNB3, EFR3B, ELFN2, ELMOD1, EPHX4, FAIM2, FAM120A2P, FAM217B, FAM81A, FBXL16, FBXO41, FKBP1B, FOXG1, FRMPD4, FRRS1L, GABRA2, GABRA4, GABRB3, GABRG2,
GAD1, GAD2, GLRB, GNAL, GNAO1, GNB1, GNG3, GNG7, GPR158-AS1, GPR27, GPR45, GPR52, GPR88, GRIA2, GRIA3, GRIN1, GRIN2B, GRM3, GRM5, HAR1B, HCN2, HPCA, HPCAL4, HS3ST5, HTR5A-AS1,
HTR6, ICAM5, IDS, IQSEC1, ITPKA, JAKMIP1, JPH3, JPH4, KBTBD11, KCNAB2, KCNF1, KCNH3, KCNH4, KCNIP4, KCNJ4, KCNK4, KCNQ3, KCNV1, KCTD16, KCTD17, KIAA0319, KIAA1549L, KIF3C, KIF5A, KIRREL3,
KLF16, KRT222, LASP1NB, LGI1, LIN28B-AS1, LINC00290, LINC01122, LINC01250, LINC01494, LINC01551, LINC01616, LINC01793, LINC02282, LINC02389, LMTK3, LRRC4, LRRC4C, LRRC7, LRRTM1, LRRTM2, LRRTM3, LRRTM4, LRTM2, LYSMD2, MAGEE1,
MAP1A, MAP2, MAP3K10, MAP7D2, MAPK1, MAST3, MGAT5B, MIR124-2HG, MYO5A, MYT1L, MZT1, NAGPA, NCDN, NCEH1, NDST3, NECAB1, NECAB2, NETO1, NETO2, NGEF, NRG3, NRGN, NRSN1, NSF, NSG2,
NYAP1, OR14I1, PACSIN1, PCDH8, PCDHGC5, PCP4, PDE1B, PDZD4, PHACTR1, PHF24, PIANP, PLCB1, PLPPR3, PLPPR4, PLPPR5, PNMA2, PPP1R16B, PPP1R1B, PPP1R9B, PPP2R2B, PPP2R2C, PPP3CA, PPP3R1, PPP4R4, PRKCG,
PRMT8, PRRT3, PSD, PTPN5, PTPRD-DT, PTPRN2, PTPRT, RAB39B, RAB3A, RAB6B, RAPGEF4-AS1, RASD2, RASGEF1A, RBFOX1, RGS14, RGS4, RGS7, RGS7BP, RIMKLA, RIMS4, RNF175, ROBO2, RPH3A, RPRML, RTN3,
SCN2B, SCN4B, SEPTIN3, SEPTIN5, SGTB, SH2D5, SHISA7, SHISA9, SIPA1L1, SLC1A2, SLC24A2, SLC25A23, SLC32A1, SLC4A10, SLITRK5, SMIM45, SNN, SNPH, SNTG1, SNX32, SORCS3, SOWAHA, SOX1-OT, SP9, ST8SIA3,
STK32C, SULT4A1, SVOP, SYN2, SYNJ1, SYT11, SYT5, TAGLN3, TESPA1, THY1, TMEM121B, TMEM132D, TMEM268, TMEM271, TRPM2, TSPAN7, TUNAR, VSTM2A, VSTM2A-OT1, WASF1, WNT10B, WNT8A, YJEFN3, ZMAT4, ZNF365
